# ATPase binding (GO:0051117)

Organism: Caenorhabditis elegans
Source: WormEnrichr library GO Molecular Function GeneRIF
Set type: genes linked to the term through PubMed papers that mention both

Genes (69):
dlg-1, clp-1, ceh-22, com-1, let-99, plk-1, mei-1, wapl-1, cls-1, unc-116, capg-1, gei-17, lgl-1, mrck-1, air-2, hsp-90, dma-1, gpr-1, klp-19, htz-1, helq-1, mus-81, cdc-37, unc-32, dpy-27,
rde-12, rfs-1, drh-3, dnj-13, ran-1, puf-8, cdc-42, gpr-2, chin-1, tcc-1, pch-2, rad-51, nduf-7, rtel-1, let-418, cdc-48.1, zen-4, dnc-1, dpy-28, mys-1, unc-16, unc-23, mei-2, spd-1, jmjd-5,
rab-10, dhc-1, ndc-80, figl-1, unc-75, dpy-26, cyk-4, dlc-1, scc-3, par-2, him-6, slx-1, spr-5, mec-12, smcl-1, rab-28, bmk-1, lin-5, chc-1
